Diabetes in children
Homo sapiens, DisGeNET, all sources

UMLS: C3826457
Class: Disease or Syndrome

Score below 0.1, mostly text-mined (22):
- HLA-DQB1 (major histocompatibility complex, class II, DQ beta 1)
- HNF4A (hepatocyte nuclear factor 4 alpha)
- INS (insulin)
- HNF1A (HNF1 homeobox A)
- CXCR5 (C-X-C motif chemokine receptor 5)
- CTLA4 (cytotoxic T-lymphocyte associated protein 4)
- CYP27B1 (cytochrome P450 family 27 subfamily B member 1)
- GAD1 (glutamate decarboxylase 1)
- GCG (glucagon)
- GCK (glucokinase)
- GLUL (glutamate-ammonia ligase)
- HLA-DQA1 (major histocompatibility complex, class II, DQ alpha 1)
- HSPA4 (heat shock protein family A (Hsp70) member 4)
- LCK (LCK proto-oncogene, Src family tyrosine kinase)
- SLC25A3 (solute carrier family 25 member 3)
- REG1A (regenerating family member 1 alpha)
- NRP1 (neuropilin 1)
- EIF2AK3 (eukaryotic translation initiation factor 2 alpha kinase 3)
- PTPRU (protein tyrosine phosphatase receptor type U)
- PTPN22 (protein tyrosine phosphatase non-receptor type 22)
- ICOS (inducible T cell costimulator)
- CYP2R1 (cytochrome P450 family 2 subfamily R member 1)
